Zfp446 (zinc finger protein 446)
Mus musculus, DoRothEA, low-confidence levels D and E

Confidence scale: A (highest, curated) to E (lowest, predicted from motifs or co-expression)

Confidence E, positive mode of regulation (397):
Serpinh1, Trex2, Sirt7, Gtf2f1, Wdr45, Ik, Zfp335, BC017158, Actr1b, Cd2bp2, Ermardl2, Obsl1, Tecta, Trappc6a, Lmf1, Ift140, Trappc2l, Map2k7, Naglu, Tjap1, Zc3h4, Cct6b, Zxdc, Supt6, Plpbp,
Cdnf, Gmeb2, Dipk1b, Pycr3, Tigd5, Wdr81, Atg2a, Sphk2, Inca1, Zfp653, Masp2, Nmral1, Ddx19a, Gfer, Tab1, Slc8b1, Bet1l, Gpn2, Wbp2, Vma22, Ttc32, Txnrd2, Pmm1, Tmem198, Map6d1,
Pex16, Sarm1, Leprotl1, Zfp580, Ttc34, Zbtb45, Kif22, Spg7, Mtpn, Kmt2b, Get4, Sf3a2, Drc5, Ubox5, Gpank1, Zfp7, Bap1, Supt5, Fbxw4, Nt5c, Iqcn, Jmjd4, Zfp263, E4f1, Dhx30,
Cnih1, Unc5cl, Tmem161a, Suv39h1, Vps11, Yju2b, Plxnb1, Tsc2, Pcif1, Ift122, Pold4, Unkl, Mau2, Idh3b, Tubgcp2, Toe1, Eola1, Slc2a8, Tcf25, Ptcd1, Cfap410, Zfp629, Ttc12, Rfk, Zfp652,
Fgfbp3, Mrps21, Numa1, Gatd1, Rexo1, Coq8b, Cog1, Ccdc57, Wdr35, Nsun5, Phf12, Enkd1, Fhip1b, Rad54l2, Ap5z1, Ap4m1, Zfp444, Hyal1, Ica1l, Pex11g, Gps1, Ctdp1, Slc66a1, Inha, Clba1,
Phyhd1, Rab40c, Zfp777, Ermard, Cmtr1, Ly6g5b, Wdr90, Lin37, 9430015G10Rik, Zfp41, Slc27a5, Zfp324, Ddx51, Zcwpw1, Zfp687, Pole, Erich6, Ndufa11, Mcm5, Tctn2, Usp19, Sec16a, Cactin, Nol9, Pigq,
Pi4kb, Ugdh, Fpgs, Stk11ip, Gna11, Ulk1, Gigyf1, Coq4, Arfgap2, Zfp606, Zfp287, Pias3, Dda1, Zmpste24, Zfp512b, Dvl2, Sap30bp, Igfals, Mc1r, Pex39, Tnpo2, Bbs5, Mif4gd, Klhl22, Cdk9,
Lyrm9, Trim62, Prpf31, Xab2, Man1b1, Vmac, Brat1, Btbd2, Deaf1, P4ha1, Vps4a, Fcsk, Szt2, Tpgs1, Mllt1, Slc48a1, Ccar2, Prr22, Slc35h1, Npepl1, Zfy1, Crtc1, Aamp, Dus1l, Trpt1,
Ralb, Rem2, Zfp362, Mtg2, Zfp78, Dcaf15, Anapc2, Coro6, Apc2, Ldb1, Tbp, Ikbkg, Slc9a8, Sirt3, Whr1, Brms1, Eif4g2, Siva1, Prpf6, Serp1, Scap, Nudcd3, Atf6b, Mbd6, Mxd4,
Exoc3, Zfp764, U2af1l4, Wdr91, Hira, Rhbdd3, Rhbdd2, Cbx7, Slc25a38, H1f7, Mdc1, Ppil2, Nup214, Syce1l, Exosc10, Fbrsl1, Gtf3c2, Zer1, Ddx19b, Zbtb48, Lrrc14, Polr3h, Tmem129, Fam53a, Grm2,
Eprs1, Pmf1, Sppl2b, Zfp740, Rbm10, Med25, Zfp865, Phf7, L3mbtl2, Med29, Cxxc1, Vps51, Neurl4, Rad23b, Syce2, Ubxn1, Inpp5k, Otud5, Gorasp1, Apom, Setd1b, Gpatch3, Brd3os, Rala, Ints15,
Wdr24, Asb13, Cisd2, Ess2, Dus3l, Gid8, Rab6a, Trmt2a, Urgcp, Taf6l, Zfy2, Patz1, Mepce, Scamp4, Tut1, Osbpl5, Actr3, Zfyve27, Mims1, Nagpa, Tom1l2, Dgcr2, Gtf2ird2, Hsp90b1, Spsb3,
Mthfsd, Trmo, Fbxl12, Oxld1, Kdm4b, Rnf25, Cyhr1, Cirbp, Uck1, Dmap1, Surf1, Vps33b, Brd9, Mta1, Phkg2, Lrrc47, Skor1, Ogfod3, Tmub2, Pex11b, Snx3, Trim39, Pick1, Tspyl2, Ccdc106,
Swsap1, Pgap3, Sdcbp, Arl5a, Glb1l2, Vps39, Ttc9b, Chmp6, Endov, Stk16, Ythdf1, Pqbp1, Ca14, Pde6b, Kat5, Dhx38, Hsph1, Tex264, Prkrip1, Acbd6, Coq8a, Oscp1, Mcrs1, Zdhhc1, Dpf2,
Frs3, Rnf31, Ip6k1, Mtmr14, Slc16a11, Tkfc, Ppp6r2, Ostf1, Ctdsp1, Aph1a, Commd4, Fam234a, Bola1, Dnajb12, Zfp784, Dnaja1, Qrich1, Ranbp3, Mogs, Dalrd3, Usp20, Wdr19, Drc4, Fbrs, Sdhaf2,
Thap7, Ube2d3, Nat14, Zscan25, H1f10, Ctnnbip1, Ccdc188, Hsp90aa1, Xpc, Hspd1, Kat8, Rb1, Snapc4, Tmem222, Prss27, Pip4p1, Ubxn11, P4htm, Zfp282, Ankrd54, Zfp764l1, Rhot2
